# cartilage

Organism: Rattus norvegicus
Source: TISSUES (Jensen lab), knowledge channel; confidence from 1 to 5
Aspect: BrendaTissueOBO

A specialized, fibrous connective tissue, forming most of the temporary skeleton of the embryo, providing a model in which most of the bones develop, and constituting an important part of the growth mechanism of the organism. It exists in several types, the most important of which are hyaline cartilage, elastic cartilage, and fibrocartilage. Also used as a general term to designate a mass of such tissue in a particular site in the body.

Genes annotated directly (2):
- Comp (cartilage oligomeric matrix protein): confidence 4, UniProtKB-RC
- Mia (MIA SH3 domain containing): confidence 4, UniProtKB-RC

Identifier: BTO:0000206
Parent terms: is a connective tissue; part of skeletal system
